congenital myasthenic syndrome 9
Xenopus laevis, Alliance of Genome Resources disease annotations

A congenital myasthenic syndrome characterized by autosomal recessive inheritance of defects in postsynaptic neuromuscular junctions, reduced miniature endplate potential amplitude, proximal muscle weakness and episodic respiratory insufficiency that has material basis in homozygous or compound heterozygous mutation in the MUSK gene on chromosome 9q31.

Identifier: DOID:0110670
Synonyms: CMS9; congenital myasthenic syndrome 9, associated with acetylcholine receptor deficiency
Parent terms: is a autosomal recessive disease; is a congenital myasthenic syndrome
Evidence codes: IEA electronic annotation

Associated genes (2):
- musk.L (muscle associated receptor tyrosine kinase L homeolog): implicated via orthology, IEA based on MUSK (Hsa)
- musk.S (muscle associated receptor tyrosine kinase S homeolog): implicated via orthology, IEA based on MUSK (Hsa)
